Organism: Homo sapiens
Source: Probes & Drugs

Targets (8):
- AGTR1 (angiotensin II receptor type 1): biochemical pActivity 5.09
- ALDH1A1 (aldehyde dehydrogenase 1 family member A1): biochemical pActivity 4.7
- FBXO3 (F-box protein 3): biochemical pActivity 4.8
- HTT (huntingtin): biochemical pActivity 4.95
- KDM4E (lysine demethylase 4E): biochemical pActivity 4.6
- LMNA (lamin A/C): biochemical pActivity 4.45
- OPRK1 (opioid receptor kappa 1): biochemical pActivity 4.92
- RORC (RAR related orphan receptor C): biochemical pActivity 5.12

Compound: PD233081
